Organism: Drosophila melanogaster
Source: Gene Ontology annotations
Aspect: biological process
Evidence codes: IGI genetic interaction; IMP mutant phenotype

Genes annotated directly (2):
- qvr (quiver): involved in, IGI with nAChRalpha4 PMID:24497543
- sand (sandman): involved in, IMP PMID:27487216

GO term: negative regulation of membrane potential
Any process that stops, prevents, or reduces the frequency, rate or extent of establishment or extent of a membrane potential, the electric potential existing across any membrane arising from charges in the membrane itself and from the charges present in the media on either side of the membrane.
Identifier: GO:0045837
Synonyms: down regulation of membrane potential; down-regulation of membrane potential; downregulation of membrane potential; reduction of membrane potential
Parent terms: is a regulation of membrane potential
